Disease: cone-rod dystrophy 3
Species: Rattus norvegicus
Database: Alliance of Genome Resources disease annotations
Description: A cone-rod dystrophy that has material basis in homozygous or compound heterozygous mutation in the ABCA4 gene on chromosome 1p22.
Identifier: DOID:0111013
Synonyms: CORD3
Parent terms: is a cone-rod dystrophy
Evidence codes: IEA electronic annotation

Associated genes (1):
- Abca4 (ATP binding cassette subfamily A member 4): implicated via orthology, IEA based on ABCA4 (Hsa)
